Term: Isolated Atrial Amyloidosis
Species: Homo sapiens
Database: DISEASES (Jensen lab), knowledge channel; confidence from 1 to 5
Identifier: AmyCo:37

Genes annotated directly (1):
- NPPA (natriuretic peptide A): confidence 4, AmyCo
